Organism: Homo sapiens
Source: Gene Ontology annotations
Aspect: cellular component
Evidence codes: IDA direct assay; IEA electronic annotation; NAS non-traceable author statement; TAS traceable author statement

Genes annotated directly (11):
- SNRPE (small nuclear ribonucleoprotein polypeptide E): part of, NAS PMID:10545122
- SNRPD3 (small nuclear ribonucleoprotein D3 polypeptide): part of, NAS PMID:10545122
- SNRPF (small nuclear ribonucleoprotein polypeptide F): part of, NAS PMID:10545122
- PRPF4 (pre-mRNA splicing tri-snRNP complex factor PRPF4): part of, NAS PMID:10545122
- SNU13 (small nuclear ribonucleoprotein 13): part of, NAS PMID:10545122; IDA PMID:21784869
- SNRPB (small nuclear ribonucleoprotein polypeptides B and B1): part of, NAS PMID:10545122
- SNRPD2 (small nuclear ribonucleoprotein D2 polypeptide): part of, NAS PMID:10545122
- PRPF31 (pre-mRNA processing factor 31): part of, TAS PMID:17412961; IDA PMID:21784869
- PRPF3 (pre-mRNA processing factor 3): part of, NAS PMID:10545122
- SNRPG (small nuclear ribonucleoprotein polypeptide G): part of, NAS PMID:10545122
- SNRPD1 (small nuclear ribonucleoprotein D1 polypeptide): part of, NAS PMID:10545122

Complexes and other annotated entities (2):
- non-protein coding lnc-NINJ2-3:1: part of, IEA
- HSALNT0008437: part of, IEA

GO term: U4atac snRNP
A ribonucleoprotein complex that contains small nuclear RNA U4atac, a heptameric ring of Sm proteins, as well as several proteins that are unique to the U4atac snRNP, most of which remain associated with the U4atac snRNA both while the U4atac snRNP is free or assembled into the U4atac/U6atac complex or into a series of spliceosomal complexes.
Identifier: GO:0005690
Synonyms: snRNP U4atac
Parent terms: is a spliceosomal snRNP complex
